Organism: Homo sapiens
Source: ChEA3 tissue library, liver
Content: genes co-expressed with the factor in samples of this tissue

Co-expressed genes (300):
AC007326.12, AC007016.3, PAGE4, SMR3A, RXRG, C9orf152, CLDN15, TTC22, SHISA4, RASSF7, CCHCR1, NOXA1, PTK6, SERINC2, FA2H, RP11-54C4.2, DTX2, SLC52A3, NOL3, PRXL2B, CIB1, ZNF524, NAPRT, THEM6, SDCBP2,
SYNGR2, RNASET2, EFNB1, MST1R, PFKL, MMP28, SLC67A1, ZNF580, UNC93B1, SMIM22, BAIAP2L2, KCNG2, TSPO, ADCY8, ARF5, TNFRSF11A, TMEM134, P4HTM, YIPF3, FBXL8, HLA-K, ACTN2, SHARPIN, AJM1, ELMO3,
DHPS, ARRDC1, NAA80, POLM, TSLIG3C, ENTPD2, SSH3, EHF, MRPS18A, CLTB, TSPAN1, PDE4C, ZBTB7B, CBLC, CYSTM1, SPIRE2, ARHGEF16, CCDC24, ADCK5, LAD1, CCDC107, PHB1P11, MOSPD3, RP11-337C18.4, GJB4,
STX10, BRAT1, MISP, ACTG1P12, GPAA1, TAFAZZIN, NME3, TMEM54, ALS2CL, BIK, TSPAN15, GPR153, KRT8P45, LGALS4, MZT2A, RAB40C, MROH6, VSIG1, CLN6, ANXA2P3, TRIM31, DNPH1, KRT8P9, MVB12A, KLK11,
CTSD, ARHGEF39, KRT8P43, ERN2, RAC1P2, PPP5C, TMPRSS4, VILL, KRT8P20, BCL2L15, AGR2, ABCB8, ELOVL1, KRT19, VPS28, PRR15L, FAM131A, COX6B2, LCN2, CH25H, SACK1E, TRIM47, ZNF687, TRABD, KRT8P23,
CHMP4C, NFKBIL1, TJP3, PPDPF, TBX6, AP4M1, PSCA, IDH3B, KRT8P3, ZDHHC24, CKMT1B, PSMD10P2, VSIG2, YWHAZP6, SLC44A4, PTGES2, PPP1R16A, MT-CO1, SLC25A1, USH1C, ACTBP9, CKMT1A, KRT8P18, PLPP2, RP11-94D20.1,
DGCR6, EIF3K, GUK1, METTL26, ARL14, KRT8P17, CRACR2B, CHCHD2, PRSS3, FUT3, ACTG1P1, EFNA3, PYCARD, KRT8P14, KRT8P31, PDCD6, HDAC11, NDUFS8, KRT18P62, HGS, IGSF8, CHMP2A, LA16C-3G11.7, CASP16P, KRT8P32,
RP11-347C12.3, PNKP, GFUS, GAPDHP20, DIRAS2, CLDN3, PAK4, CSNK2B, MYL12AP1, ACTBP11, COX6B1, FUT2, HS3ST1, ZNF672, KRT8P35, C1orf159, TFF2, PPP2R5D, WDR13, KRT19P1, GMDS, LDLRAD1, KRT8P37, SLC48A1, ZDHHC12,
ABHD12, TMEM45B, TMEM79, ABHD11, ACTG1P19, ID1, MYH14, FAM3D, TRPM4, SPATC1, AARS2, SLC33A2, KRT8P12, ST6GALNAC1, HSD11B2, KRT8P25, AKR7A2, PSMG3, TMEM105, SFTA2, TM4SF4, GAPDHP68, KRT8P22, RP11-435I10.4, BUD23,
KRT8P10, IDUA, PRODH, CTC-512J14.7, SDR16C5, ALDH16A1, TBL3, KRT8P5, GLI4, RP1-128O3.6, KRT8P1, CYC1, ST3GAL4, FXYD3, GAPDHP2, TMEM120B, SLC2A6, CDC42EP4, HLA-H, SGPP2, GAPDHP1, FLAD1, RNPEP, GAL3ST1, RHPN1,
CTB-102L5.4, GAPDHP60, CORO1B, MED18, NCKIPSD, ADAM15, MLX, E4F1, FUT6, B3GALT4, RAPSN, ACTBP2, ATP5F1EP2, RP11-566K19.12, PUF60, SYT8, TRMT112P4, RHBDD2, NUDT14, PPP1R14D, C19orf25, ZNF219, KRT18P17, SMIM31, POTEKP,
IDH3G, NT5C, MT-CO3, HSPBP1, FAM177B, SH2D3A, GPX2, AL360294.1, KCNJ11, ASB16, MLST8, C6orf136, PSENEN, RTBDN, AC098828.3, AP1S3, EFNA4, CIAO3, PI3, ZC3H3, GTPBP3, NHERF1, PHLDA2, NDUFS6, MEA1

Transcription factor: POU5F1 (POU class 5 homeobox 1)
